Transcription factor: HOXC10 (homeobox C10)
Species: Homo sapiens
Database: ChEA3 tissue library, colon
Content: genes co-expressed with the factor in samples of this tissue

Co-expressed genes (300):
LBX1, TUBB2B, UNCX, LRRC4B, NKAIN1, CELSR2, PAX3, RP11-216N14.5, SEPTIN3, CACNG7, SLC32A1, ACTL6B, TUBA1A, GDF3, PAX7, FNDC5, SOX3, SCRT1, PHF21B, PAX6, PLPPR3, MEGF10, GSX2, SCRT2, TMSB15A,
GPR50, TRAPPC13P1, FGFBP3, CAMKV, DCX, CELF3, ROBO3, IGLON5, NHLH1, ZIC3, GPR173, ZIC4, APLP1, HES5, IRX1, ADGRA1, GPC2, SEMA5B, TTYH1, TKTL1, PDZD4, GNG3, STMN4, ELAVL3, FAM181A,
BTBD17, DPYSL4, TAGLN3, PTF1A, RHBDL3, CRMP1, IGFBPL1, NKAIN4, PTPRZ1, SYT4, MAP6, CERS1, CRYGC, DPYSL5, NSG2, ATP1A3, MAGEL2, SLC6A5, DLL3, GDAP1L1, SOX1, BSN, RCOR2, WNT7B, VANGL2,
APC2, CHRNA4, MYT1, SPSB4, CNTN2, CRB2, FBLL1, WNT7A, TMEM196, CNTFR, DCC, FABP7, MGAT5B, KIF5A, MSI1, SLC17A6, SLIT1, RAB6B, CRYGEP, TMEM151B, NEUROD4, PCBP4, KIF1A, NUDT10, POU4F1,
MAGED4B, PJA1, P2RX3, ZIC1, MEX3A, POU3F3, CRYGD, SLC7A3, CADM4, CRYGFP, IGDCC3, CCDC140, CCDC184, NEUROG2, NCAN, GAD2, DISP3, CSPG5, SDK2, ST8SIA2, ARK2C, NES, POU3F2, IRX3, GAP43,
KIF5C, MAP2, CRABP1, CENPVL1, RP11-141O19.1, SLITRK1, CACNG4, LLGL1, FIMP1, EFNB3, TUBB3, NACAD, PIANP, FAM219A, ZDHHC22, STMN2, MLLT11, PCDH8, FAM131B, LAMP5, RFX4, TFAP2B, SOX2, CELSR3, INA,
PLP1, BRSK1, NEUROG1, CDK5R1, SBK1, SYT2, BEX1, SCUBE2, ARHGAP33, RND2, NCAM1, GPM6B, GDI1, FZD10, CCDC160, LRRN1, SALL2, SHISA7, LHX5, NHLH2, NUDT11, TMEM185AP1, C6orf118, ZMYM3, STOX2,
WASF3, PNMA8A, MEIS3, ENO2, ASTN1, ANKRD13B, MAGED4, C1QL4, BRSK2, ADGRB2, KLHDC8A, MEX3B, GDF11, NYAP1, FAM171A2, HOXC6, RP11-546B8.6, CASKIN1, MSANTD3-TMEFF1, KIF3C, HOXB1, ELAVL4, RPL10, USP11, HS6ST1,
NLGN3, PRR36, LRRC55, TUBB, FGD1, MAGED2, DLG4, NONO, EPHA3, XKR7, IRX5, RTL5, ZBTB12, PPFIA4, RGS8, SV2A, MAGED1, RGMA, ZNF423, CTNND2, SYT11, CTSLP4, TH, HDAC6, LL0XNC01-240C2.1,
KCNC1, AFF2, L1CAM, TMEFF1, GRIA2, OBSL1, GAREM2, MAPK8IP2, NTRK2, CNIH2, PAK3, TUBB4A, GDF1, FEZ1, ECEL1, PPP1R17, RIMS3, SALL1, DRD2, NLGN2, KRTAP21-1, PCDHA2, CASTOR3P, HOXC4, ASIC4,
DNER, LINGO1, TLCD3B, PRDM13, PSD2, ASPNAT, CDKN1C, ANOS1, CACHD1, GAL3ST3, PTPRS, PAX2, CSRNP3, NMNAT2, ADD2, PHC1P1, PCDHA3, PHF8, SMOC1, B4GALNT4, GSX1, HRH3, PLXNA1, CARMIL3, EPHB1,
JPH3, RAB3C, NREP, CENPVL3, ELFN1, CLCN4, CDK16, SLC1A2, TTBK1, HES6, CDH4, SNAP25, DMRTC1B, GNAZ, DNAJB5, JPH4, OR7E101P, TAFA5, NAP1L3, PLEKHG4B, DNMT3B, PABPC1L2B, ZNF48, GUCA1A, AC009336.19
